# negative regulation of pre-miRNA processing

Organism: Mus musculus
Source: Gene Ontology annotations
Aspect: biological process
Evidence codes: IBA biological aspect of ancestor; IEA electronic annotation; ISO sequence orthology; ISS sequence or structural similarity

Any process that stops, prevents or reduces the frequency, rate or extent of pre-microRNA processing.

Genes annotated directly (3):
- Bcdin3d (BCDIN3 domain containing): involved in, ISS; IBA; IEA; ISO
- Lin28a (lin-28 homolog A): involved in, IEA; ISO
- Lin28b (lin-28 homolog B): involved in, IEA; ISO

Identifier: GO:2000632
Synonyms: negative regulation of miRNA maturation; negative regulation of pre-microRNA processing
Parent terms: is a negative regulation of miRNA processing; is a regulation of pre-miRNA processing
Regulates: negatively regulates pre-miRNA processing
